Organism: Homo sapiens
Source: Enrichr library Pfam Domains 2019
Set type: genes whose proteins contain a domain or belong to a family
Resource: https://pfam.xfam.org/

Genes (135):
ABI3BP, ANKFN1, ANOS1, AXL, BOC, CDON, CHL1, CMYA5, CNTFR, CNTN1, CNTN2, CNTN3, CNTN4, CNTN5, CNTN6, COL12A1, COL14A1, COL20A1, COL7A1, CRLF1, CSF3R, DCC, DSCAM, DSCAML1, EBI3,
EGFLAM, EPHA1, EPHA10, EPHA2, EPHA3, EPHA4, EPHA5, EPHA6, EPHA7, EPHA8, EPHB1, EPHB2, EPHB3, EPHB4, EPHB6, EPOR, FN1, FNDC1, FNDC3A, FNDC3B, FNDC4, FNDC5, FNDC8, FSD1, FSD2,
GHR, IGDCC3, IGDCC4, IGFN1, IGSF22, IGSF9, IL12RB1, IL12RB2, IL27RA, IL31RA, IL6ST, IL7R, ITGB4, KALRN, L1CAM, LIFR, LRFN1, LRFN2, LRFN3, LRFN4, LRIT1, LRRN3, LRRN4, MERTK, MID1,
MPL, MYBPC1, MYBPC2, MYBPC3, MYBPH, MYBPHL, MYLK, MYOM1, MYOM2, MYOM3, NCAM1, NCAM2, NEO1, NFASC, NPHS1, NRCAM, OBSCN, OSMR, PHYHIPL, PRTG, PTPRB, PTPRC, PTPRD, PTPRF, PTPRG,
PTPRH, PTPRJ, PTPRK, PTPRM, PTPRO, PTPRQ, PTPRS, PTPRT, PTPRU, PTPRZ1, ROBO1, ROBO2, ROBO3, ROBO4, ROS1, SDK1, SDK2, SNED1, SORL1, TEK, TIE1, TNC, TNN, TNR, TNXA,
TNXB, TRIM36, TRIM42, TRIM67, TRIM9, TTN, TYRO3, USH2A, VSIG10L2, VWA1

Gene set: fn3
